Organism: Homo sapiens
Source: Harmonizome dataset COSMIC Cell Line Gene Mutation Profiles
Set type: cell line
Association: gene-cell line associations by mutation of gene in cell line
Measurement: gene mutation by data aggregation

Genes (250):
ABCG5, ACAP3, ACOX3, ADAMTS16, ADAMTS3, ADCY2, AHNAK2, AJAP1, ALDH2, APLP2, ARMCX2, ARPP21, ATG2A, ATM, ATP1B4, ATXN7, ATXN7L1, ATXN7L3, AXDND1, B3GAT2, BCAT1, BPNT1, BTN3A1, C1R, CACNG4,
CASP9, CASQ1, CAV2, CCDC144A, CCDC144CP, CCDC159, CCDC66, CD48, CDCA5, CDH23, CDK11B, CELSR3, CENPE, CEP57L1, CER1, CFAP74, CFTR, CHPF, CHRM4, CHST5, CLCNKB, CLSTN3, CNDP1, CNTN5, COL9A3,
COPE, CPED1, CPZ, CRYBG1, CSH1, CTTN, CYP4B1, CYP4F3, CYP4X1, CYP4Z1, DAAM2, DAXX, DDX53, DLL1, DNAH14, DNAH3, DNAH7, DNAH8, DNAI4, DNM2, DPY19L4, DSCAM, DSG4, DST, DVL1,
EBF2, EFCAB10, EFEMP1, EFR3A, EML3, ENOSF1, EPB41L4A, EXPH5, FADS2, FAM47A, FAM9B, FARS2, FASN, FBXL4, FES, FNIP2, FREM2, FRY, GAB2, GABRD, GAL3ST3, GDPD5, GFRA2, GLRA1, GNAS,
GRM5, GRM6, HESX1, HLA-C, HMCN1, HSD17B1, IL10RB, INPPL1, INSRR, ITGA11, ITGAX, KALRN, KCNA1, KCNA6, KIR2DL3, KIR2DS4, KLHL15, KLHL22, KPNA3, KRAS, KRT16, KRT28, KRTAP10-6, KRTAP5-7, LIMCH1,
LMAN2, LRRC17, LRRC47, LRRC52, LRRK1, LRRK2, LZTR1, MAGEB1, MAP10, MCM2, MCM7, ME3, MFSD2B, MGAM, MGAT3, MGAT5, MMP15, MMP24, MROH2B, MRPS5, MSH2, MST1, MSTO1, MUC12, MUC4,
MYH4, NAGPA, NBPF14, NCAN, NCKAP1, NEBL, NTRK1, OBSCN, OPN1MW2, OR2A25, OR2L2, OR4N4, OR5M3, PALD1, PAPOLG, PDZD8, PGA4, PGA5, PHTF2, PIK3C3, PIKFYVE, PIWIL4, PKHD1, PLEKHG3, POTEH,
PPFIA4, PPP1R10, PPP1R21, PREX2, PROM1, PWWP2A, RAD21, RANBP2, RBM12, RBM15B, RBMX, RNASEH2B, RNF213, RPL17P39, RRBP1, RSF1, RSKR, RYR2, SCAF8, SCG3, SCN5A, SDK1, SEMA5A, SETDB1, SHISA4,
SHMT1, SHROOM1, SLC10A4, SLC15A5, SLC16A8, SLC23A1, SLC26A1, SLC35B3, SMAD4, SNUPN, SPAG17, SPATA20, SPATA31F1, SPOCK2, SPTB, SSX6P, STARD13, STARD9, STBD1, STIL, TCTN3, TDRD3, TET3, TLR1, TLR9,
TNFRSF1A, TP53, TPH2, TRIM48, TRPM1, TTYH1, UCP1, USO1, UTRN, WDR47, XKR5, XPC, ZFHX3, ZFHX4, ZNF280D, ZNF343, ZNF551, ZNF609, ZNF705A, ZNF729, ZNF732, ZNF852, ZNHIT3, ZSCAN31, ZXDC

Set: PANC-03-27
